# COPI coating of Golgi vesicle

Organism: Saccharomyces cerevisiae S288C
Source: Gene Ontology annotations
Aspect: biological process
Evidence codes: IBA biological aspect of ancestor; IDA direct assay; IMP mutant phenotype

The addition of COPI proteins and adaptor proteins to Golgi membranes during the formation of transport vesicles, forming a vesicle coat.

Genes annotated directly (2):
- GCS1 (GTPase-activating protein GCS1): involved in, IBA
- GLO3 (ADP-ribosylation factor GTPase-activating protein): involved in, IDA PMID:15254269; IMP PMID:15254269; IBA

Identifier: GO:0048205
Synonyms: COPI coating of Golgi-derived vesicle
Parent terms: is a Golgi transport vesicle coating; part of COPI-coated vesicle budding
